Organism: Mus musculus
Source: DIANA-TarBase v9

Targets supported by HITS-CLIP (10):
- Arhgap35 (Rho GTPase activating protein 35)
- Atosb (atos homolog B)
- Ier3 (immediate early response 3)
- Klhdc10 (kelch domain containing 10)
- Mdh1 (malate dehydrogenase 1, NAD (soluble))
- Polq (polymerase (DNA directed), theta)
- Slc25a3 (solute carrier family 25 (mitochondrial carrier, phosphate carrier), member 3)
- Tnrc18 (trinucleotide repeat containing 18)
- Ttc14 (tetratricopeptide repeat domain 14)
- Zeb1 (zinc finger E-box binding homeobox 1)

microRNA: mmu-miR-3074-5p
